Relations of Homo sapiens KRTAP3-1 in curated interaction databases, through Pathway Commons

KRTAP3-1 interacts with ADAM12 (IntAct/BioGRID) [PMID 32296183]; AGXT (IntAct/BioGRID) [PMID 32296183]; ANAPC11 (IntAct/BioGRID) [PMID 32296183]; BMP7 (IntAct/BioGRID) [PMID 32296183]; CDKN1A (IntAct/BioGRID) [PMID 32296183]; CELA2B (IntAct/BioGRID) [PMID 32296183]; CERK (IntAct/BioGRID) [PMID 32296183]; CFP (IntAct/BioGRID) [PMID 32296183]; CIMIP1 (IntAct/BioGRID) [PMID 32296183]; CNNM3 (IntAct/BioGRID) [PMID 32296183]; CREB5 (IntAct/BioGRID) [PMID 32296183]; CTRC (IntAct/BioGRID) [PMID 32296183]; CYSRT1 (IntAct/BioGRID) [PMID 32296183]; DDX24 (BioGRID) [PMID 35864588]; DMRT3 (IntAct/BioGRID) [PMID 32296183]; DOCK2 (IntAct/BioGRID) [PMID 32296183]; ESR2 (IntAct) [PMID 25604459]; FAM168A (IntAct/BioGRID) [PMID 32296183]; FAM222B (IntAct/BioGRID) [PMID 32296183]; FOXH1 (IntAct/BioGRID) [PMID 32296183]; FRS3 (IntAct/BioGRID) [PMID 32296183]; GATA2 (IntAct/BioGRID) [PMID 32296183]; GNE (IntAct/BioGRID) [PMID 32296183]; GPS2 (IntAct/BioGRID) [PMID 32296183]; GSTP1 (IntAct/BioGRID) [PMID 32296183].
KRTAP3-1 interacts with HCK (IntAct/BioGRID) [PMID 32296183]; HEY2 (IntAct/BioGRID) [PMID 32296183]; HLA-A (IntAct) [PMID 32814053]; HOXB9 (IntAct/BioGRID) [PMID 32296183]; HR (IntAct/BioGRID) [PMID 32296183]; HSF4 (IntAct/BioGRID) [PMID 32296183]; IL16 (IntAct/BioGRID) [PMID 32296183]; ITGB4 (IntAct/BioGRID) [PMID 32296183]; KAT5 (IntAct) [PMID 32814053]; KRTAP10-8 (IntAct/BioGRID) [PMID 32296183]; KRTAP13-2 (IntAct/BioGRID) [PMID 32296183]; KRTAP13-3 (IntAct/BioGRID) [PMID 32296183]; KRTAP15-1 (IntAct/BioGRID) [PMID 32296183]; KRTAP26-1 (IntAct/BioGRID) [PMID 32296183]; KRTAP4-11 (IntAct/BioGRID) [PMID 32296183]; KRTAP4-12 (IntAct/BioGRID) [PMID 32296183]; KRTAP6-1 (IntAct/BioGRID) [PMID 32296183]; KRTAP9-3 (IntAct/BioGRID) [PMID 32296183]; KRTAP9-8 (IntAct/BioGRID) [PMID 32296183]; LCE1B (IntAct/BioGRID) [PMID 32296183]; LCE2B (IntAct/BioGRID) [PMID 32296183]; LCE3A (IntAct/BioGRID) [PMID 32296183]; LCE3D (IntAct/BioGRID) [PMID 32296183]; LCE4A (IntAct/BioGRID) [PMID 32296183]; LCE5A (IntAct/BioGRID) [PMID 32296183].
KRTAP3-1 interacts with LMO3 (IntAct) [PMID 32814053]; LMO4 (IntAct/BioGRID) [PMID 32296183]; LRRC41 (IntAct/BioGRID) [PMID 32296183]; MAPKBP1 (IntAct/BioGRID) [PMID 32296183]; MRPL40 (IntAct/BioGRID) [PMID 32296183]; MYPOP (IntAct/BioGRID) [PMID 32296183]; NOTCH2NLA (IntAct/BioGRID) [PMID 25416956]; NTAQ1 (IntAct/BioGRID) [PMID 32296183]; OTX1 (IntAct/BioGRID) [PMID 32296183]; PATZ1 (IntAct/BioGRID) [PMID 32296183]; PCSK5 (IntAct/BioGRID) [PMID 32296183]; PHLDA1 (BioGRID) [PMID 32296183]; PKIB (IntAct/BioGRID) [PMID 32296183]; PLSCR4 (IntAct/BioGRID) [PMID 32296183]; POLR1C (IntAct/BioGRID) [PMID 32296183]; PRKCA (IntAct) [PMID 32814053]; PTPMT1 (IntAct/BioGRID) [PMID 32296183]; PVR (IntAct/BioGRID) [PMID 32296183]; RBPMS (IntAct/BioGRID) [PMID 32296183]; RECK (BioGRID) [PMID 32296183]; REEP6 (IntAct/BioGRID) [PMID 32296183]; RNF44 (IntAct/BioGRID) [PMID 32296183]; SAMD7 (IntAct/BioGRID) [PMID 32296183]; SAXO4 (IntAct/BioGRID) [PMID 32296183]; SETDB1 (IntAct) [PMID 32814053].
KRTAP3-1 interacts with SMARCC1 (IntAct/BioGRID) [PMID 32296183]; SPAG8 (IntAct/BioGRID) [PMID 32296183]; SPMIP9 (IntAct/BioGRID) [PMID 32296183]; TEKT3 (IntAct/BioGRID) [PMID 32296183]; TLX3 (IntAct/BioGRID) [PMID 32296183]; TNS2 (IntAct/BioGRID) [PMID 25814554]; VASN (IntAct/BioGRID) [PMID 32296183]; VENTX (IntAct/BioGRID) [PMID 32296183]; VGLL3 (IntAct/BioGRID) [PMID 32296183]; WDR25 (IntAct/BioGRID) [PMID 32296183]; YPEL3 (BioGRID) [PMID 32296183]; YWHAG (IntAct) [PMID 32814053]; ZFHX2 (BioGRID) [PMID 32296183]; ZNF414 (IntAct/BioGRID) [PMID 32296183]; ZNF446 (IntAct/BioGRID) [PMID 32296183].